meprin A complex
Gallus gallus, Gene Ontology annotations

A protein complex that is located in the cell membrane, and is involved in the metabolism of peptides, including neuropeptides. The complex has metalloendopeptidase activity that catalyzes the hydrolysis of protein and peptide substrates, preferentially on carboxyl side of hydrophobic residues.

Identifier: GO:0017090
Synonyms: PABA peptide hydrolase complex
Parent terms: is a membrane protein complex
Aspect: cellular component
Evidence codes: IEA electronic annotation

Genes annotated directly (1):
- MEP1B (meprin A subunit beta): part of, IEA
